Organism: Caenorhabditis elegans
Source: WormEnrichr library Phenotypes WormBase 2018
Set type: genes associated with a phenotype

Genes (73):
rba-1, hmp-2, arf-5, ndua-8, ddx-23, mrpl-9, snfc-5, rps-9, egl-18, mdt-30, eif-2alpha, F44B9.8, mdt-26, sptf-3, F46H5.4, mex-1, dap-3, ceh-44, F58F12.1, cbp-1, rpn-5, znf-622, ndua-13, skr-2, hlh-2,
eif-3.E, mrps-9, pcn-1, mex-5, gad-1, pop-1, dhfr-1, cbp-2, nol-53, abce-1, nhr-6, nath-10, rfc-3, eif-2Bbeta, nfs-1, nol-58, swsn-3, K12C11.1, ints-9, tbx-33, smo-1, F01G4.6, fib-1, D1054.5, cdk-2,
rps-3, pole-2, teg-4, phb-1, F53E10.1, emb-5, cye-1, imb-3, ykt-6, cdc-6, eif-2Bepsilon, nud-1, ubc-9, eif-3.F, F33D11.10, cdc-73, let-526, timm-17B.1, C23G10.2, ndub-10, D1054.3, gsk-3, tads-1

Gene list: variable cell division timing WBPhenotype:0002390
